Relations of Homo sapiens SMARCD3 in MSigDB transcription factor motif sets, through Pathway Commons

SMARCD3 has its expression controlled by MAZ; NFE2L1; NRF1.